# glyoxal metabolic process

Organism: Caenorhabditis elegans
Source: Gene Ontology annotations
Aspect: biological process
Evidence codes: IBA biological aspect of ancestor; IDA direct assay; IEA electronic annotation

The chemical reactions and pathways involving glyoxal.

Genes annotated directly (2):
- djr-1.1 (Glutathione-independent glyoxalase DJR-1.1): involved in, IDA PMID:22523093; IBA; IEA
- djr-1.2 (Glutathione-independent glyoxalase DJR-1.2): involved in, IDA PMID:22523093; IBA; IEA

Identifier: GO:1903189
Synonyms: glyoxal metabolism
Parent terms: is a aldehyde metabolic process
